# CAMA1 (part 2 of 2)

Organism: Homo sapiens
Source: Harmonizome dataset Heiser et al., PNAS, 2011 Cell Line Gene Expression Profiles
Set type: cell line
Association: gene-cell line associations by differential expression of gene across cell lines
Measurement: gene expression by microarray

High expression, continued:
MAPK11, BLTP1, NUAK1, SETDB1, OTUD7B, MUM1, GALK2, ATXN10, FOXD4L3, PDCD4, TMEM161A, ARID4A, USPL1, SCYL2, ZDHHC23, SNX25, TTF2, DGCR6L, CDH24, CIAO2B, CRB3, MED10, WDR90, CBFA2T2, RTN4R,
SLC12A7, GCH1, BLZF1, DPYSL5, NOS1AP, ARRB1, SMC3, ARFIP1, IL6ST, THAP8, IL23R, SEPTIN3, COPS4, ZNF304, MBD5, POLE2, INPP5F, POLL, EEFSEC, GMPR, GEMIN5, WBP1, CDK2, FAM86B1, ZNF271P,
ATG4D, ZNF558, KIF20A, ARPC4, BTBD8, PKN3, ZNF32, SURF6, PRMT7, LIN52, MAN2C1, ENTPD2, MAMDC4, MAD2L1, SUGT1, AR, DEFB127, UBR1, ZBTB48, UBAC2, CHN1, SART1, WT1, BMP4, PAN3,
STUB1, SLC35A4, COP1, UCN, THSD4, ZNF473, ZNF263, GTF2IRD2, AKAP5, KRIT1, SRP19, BTN3A1, HMX3, NPEPPS, MGAT4B, FCN2, RAP2C, CCT3, RAD51, GATA3, CALM1, ZNF175, ZNF396, ALCAM, TMUB1,
GGH, NBPF3, SPG7, NCAPG2, SERPINH1, STK3, MFAP3L, ANKRD9, CRLF3, OIP5, COX5B, NDUFB4, SLC2A4, GPR34, PTPRS, PIP5KL1, GPR22, PDGFRL, CNIH2, BTN2A2, BAK1, FRS3, OGFOD1, ANKRD36, YTHDC2,
NTHL1, RIBC1, RERE, APC, USP38, GCAT, RNF103, GPSM1, CLPP, HOXD8, GINS2, GAPVD1, EFL1, HMG20B, ALDH5A1, NDUFB9, CHAF1A, CRLS1, SCRT1, ZNF79, RBBP4, APBB3, PHF13, MMUT, IRF7,
CNTF, MAPK15, FBXL20, CDC25C, FUS, ASL, GPR52, PECR, SLC39A3, ARHGAP29, GTF2A2, SLC32A1, DNPEP, RAI2, DPH5, FASTK, PRODH, HLTF, CCDC73, SPIN4, ITPR1, MS4A13, POGZ, UBIAD1, GTF3C4,
SUZ12, DMXL1, EVX2, TRIM59, STXBP2, MPDZ, NACA, TPPP2, RPA2, DCTN2, OR5A1, MACO1, SETMAR, PRAF2, ZNF639, ZNF56P, RFX5, RPAP2, ARMC10, SLC44A3, TUB, IVD, CENPE, YTHDF3, LIAS,
GRHL2, GPR155, FCRL4, HIBCH, SLC35E1, QPCTL, NOMO3, INHBB, SIAH1, RUBCN, HIP1, DMWD, FBXW11, NUP153, RAB5B, MELK, NOMO2, RAB5A, MAFB, COX6C, GPHRB, BSN, ZNF223, SLC22A5, ZNF714,
DENND11, CBY1, ZNF347, FKBP3, LSM10, TCOF1, HSPB1, ARFGEF1, ZBTB45, ZNF574, METRNL, THAP6, TBC1D16, BOK, CASP2, LCE2B, OLFM2, TPM3, PPFIA3, H2BC12L, HDAC8, USP15, IGHV1-69, BBS1, SNRPF,
LRIG2, GIT2, PTPRA, MSTN, XPR1, POLR2E, CEP350, MYO5C, TIRAP, E4F1, NACA2, OLFM1, RNF38, KLHL8, RPS6, TEAD3, MXD4, SPDEF, TACC1, ZNF491, AXIN1, SLC29A2, KLC4, DNAJA1, DLGAP3,
TRAF5, LMO1, SPRYD4, SLC36A1, PIGQ, GPATCH1, CNPY1, LNPK, RREB1, NMRAL1, LSM12, SLC38A1, ABHD13, APH1B, USP20, BNIPL, HSD17B7, THAP10, CCDC126, COQ4, SBDS, NBPF22P, B4GALT7, FOXD4L1, NCDN,
PLEKHG2, CASP7, ZNRF2, FRS2, SOCS7, ZCCHC7, SEC22A, ZNF547, RCL1, TMEM106A, NEO1, NUDT12, TMEM68, RPL32P3, UBE2N, RUFY2, DNM2, CALR3, LUC7L, SH3PXD2B, ALAD, SQOR, KRTAP10-8, RAB25, RIPK1,
PLEKHA2, FCER1A, UTP15, ZNF713, KRTAP10-6, SLC35D2, FAM234A, KLHL9, S100A14, ING3, FOXP4, STAR, TMEM128, ZCCHC14, SLC10A7, KCNJ11, CASC3, COIL, PHLDB3, PDGFB, MRPL4, SHF, FOXN4, BLTP2, CASC2,
FBXO8, ZNF83, CRADD, GALM, TUFM, COXFA4, PDIK1L, ALG14, SYT17, PLAAT1, ZNF684, ZNF117, ABCC10, FRAT2, WDR41, TRMT5, LDAF1, IL27, UHMK1, PARP15, ANXA6, ZNF544, GOLGA4, SIRT6, XPA,
CEP152, ADCY6, ACAD9, UNCX, PPP1R12C, PTGER1, RNASEL, DHRS1, DEGS2, MFSD8, LMAN2, KNL1, HCFC1R1, RGS14, E2F5, AP1M2, CNGA4, NFATC3, PMCH, ZBED4, GSTT1, TM4SF4, ZSCAN20, DMRTA2, RPL39L,
MRPS18C, TTC12, STXBP1, ZNF142, TIMM17A, PIK3R4, HSD17B7P2, THNSL2, HFE, RNF151, CREB3L4, ZNF500, OR7E5P, AFF1, APPL2, ATP5MF, ERGIC1, FANCM, ERMP1, PFDN1, FGF7P2, ODF2, ATP11A, IFT74, ZC3H3,
TAF12, PPHLN1, TRUB2, TPM4, RTL4, TSSC4, THRB, PGLS, REXO4, PMS2P2, FBXO31, GNAZ, DGCR2, MBD4, FAM131A, ABCE1, ZNF514, DYNLL1, UBE2NL, IDH3B, MREG, CISH, RNASE2, ASPSCR1, RBM42,
HSFX1, KCNJ13, RANBP6, CIAO2A, CUEDC2, NFKBIA, GDPD5, PLOD1, VCF1, ARID3B, E2F1, GUSB, EBP, OR8D1, IRF2BP1, GCLC, SNAPC5, NHERF1, TAF5, AMELY, MED12, CEP76, ERCC4, TMEM63C, HIPK4,
RBSN, VPS37A, ZNF449, RABGAP1, PSMD5, PRKCI, GOLT1A, LY6G5C, PRLR, RPL9P7, ZNF446, MST1, CMBL, TCTN3, GTF2F1, CTDSPL, ISCA1, IGLC2, SHOX, FANCA, ARRDC2, PNPLA8, AKT1S1, SRD5A2, TRADD,
MRPL47, ANKRD6, DNAJB14, GUCA1A, PLCB4, KNCN, KIAA0040, EIF1, STC2, AFG2B, EPHB3, EEF1A2, KIF2A, BRAP, SSBP2, BRAF, GRWD1, NDUFA12, TAF1C, CCND1, PLEKHM1, RABGAP1L, MZF1, PTAR1, DSTN,
MYO1D, BCKDHA, LRFN3, EID2, FOXA1, ZNF585B, GALNT6, SPC25, CHUK

Low expression (1186):
TENT4B, BRD7, ELOVL6, TKT, UBE4B, SNRK, AACS, CASP9, MLXIP, IGLV4-3, UCN3, LGALS14, DHX37, B4GALT5, JRKL, KDELR3, ROPN1, CCDC15, TMEM101, NT5C2, KCNS1, CAPN1, GNG12, LYSMD2, FSHR,
PRNP, PLPP1, CCND2, NELL1, HEY1, TCEAL8, CFLAR, GPR31, WDR6, OR2AK2, ABCA8, NCOR2, JAK1, UBTD1, ZMYND15, ALPK1, IGFL3, LMO2, SH3BGRL2, CRIM1, PHACTR2, TBC1D1, SLC9A6, FILIP1, SMURF2,
ALKBH3, NEUROD4, OR2K2, LCA5, ST6GAL2, LMO7, STK11IP, PARD3, PGM1, MAP2K3, FAM20A, MARCKS, INPPL1, FBXL9P, IGF2R, TSPAN3, BBX, SLC15A4, PRKD3, FNDC5, CAPN2, SHC4, OR52N4, SSTR4, LCE3C,
KRT25, NMI, PREP, ABHD14A, AHR, STEAP3, SORBS3, SLCO1B3, OR1N1, DRG2, OR10K2, IFIT5, EPAS1, KCNE3, PCNX1, ODAD2, OR1L6, DHCR7, VAX2, PPP1R3A, ME1, TIPE3, PLAG1, KCNH8, CAMKV,
GRIA4, APOA5, ZNF503, CDK6, KCNV1, TUSC3, SLC10A1, SLC36A3, KLHL2, BRI3BP, ABHD6, CHST11, RNF217, COX6A2, RAB31, HKDC1, CYS1, DSG3, SGPP1, OR9Q1, HIF1A, KBTBD8, MAPRE2, FAM47B, ITFG2,
RIN2, PPARD, CASQ2, NR2F2, SCGB1D1, MMP26, BTG3, CASP12, PELI1, UPB1, PDZD8, CUEDC1, ZNF738, ITGA5, ZNF677, RELT, COPS7A, OR4K14, KLRF1, LGALS4, PARS2, RFESD, RNF145, ABHD4, DUSP4,
CAPN11, SYVN1, MDFIC, PKN2, CFL2, OR4E2, JAKMIP2, OR5AS1, NKX3-1, AMIGO2, SPACA3, PITPNA, SPATA22, TSHR, PFN2, TRIM2, PRKACB, CAPN5, MADCAM1, GKN1, CD300A, CPA5, PRKAA1, MED31, OR10A6,
NCR1, USP11, LRRC41, SMOX, PSME4, CCNC, CASP4, PHACTR3, ENDOD1, DGKA, GNG13, MAS1, CYP8B1, PIWIL1, TAX1BP3, SOAT1, ARHGAP17, NETO2, TLR7, BEST3, ULBP3, SPAG4, SLC45A3, PPM1M, FN1,
CDC42EP3, AKAP7, HHLA2, KYAT3, SH3PXD2A, RNF10, POGLUT3, TSPAN16, SLC16A12, ROM1, LEP, TNFRSF1A, MET, DDX55, PGAM2, IGFBP6, UBE4A, EDNRB, SPRY4, ADAM21, BLMH, ZNF365, PRPF8, EXT1, NIN,
MEP1A, SPRY2, LRRC32, FOXJ1, WIF1, SMCP, PSTK, IL13RA2, ATXN7, PTPRE, SPTBN1, BACE2, CYP27A1, WSB2, OPRM1, NRP1, AKAP4, PPME1, RPS6KA3, PRELP, GPR171, LGI1, SCARB1, CGA, ST3GAL4,
SCUBE3, KIF13B, PDE4D, NSMCE3, KRTAP19-3, SELE, BCL2L2, ELOVL1, OR2G3, RIPPLY2, H1-3, SLC26A8, PDE8A, RNF34, SRPRA, CTSH, SLC12A4, LTBR, RIMS4, BACH1, OR52M1, PRKAA2, EFNB3, WNT11, CDH19,
LDHC, VASN, NRIP3, PEMT, IFIT2, PLD1, SH3RF2, VSTM2L, ARHGAP6, ST7, OR6S1, GALP, CCNYL1, DNTT, SNPH, FBXO30, TFDP3, LAYN, SLC10A2, PEX3, PROK2, CLCF1, OR5P2, PYGL, COX7A1,
WFDC12, RDH11, PAPSS2, ETV4, DRD5, PLA2G2F, CACNG6, CDC50A, PERP, ADORA2B, ATP11B, CNKSR3, MLLT3, ZNF10, TXNDC2, TRO, SYTL4, TTC4, SEPTIN9, ST6GALNAC4, CAPSL, SLC35C1, GULP1, SNX15, OR2T6,
SLC13A2, PRSS33, TMEM123, MAML2, DLG4, TRIM38, FKBP14, SPACA1, PTPN3, OR8D2, ASRGL1, DEPDC7, PSAT1, HSD17B11, ZNF362, HCRTR1, XKRX, CDH18, PDK1, ADAM12, OR13C5, TYSND1, GPR45, HYAL3, SBNO1,
PITRM1, KCNC2, EDEM1, RNF11, STK38L, NTNG1, PARP8, IFNGR1, ASCC3, PHLDA3, PRKDC, EPHA4, SLC35D1, FETUB, HDDC2, PTPN23, KRT75, HOXB5, BAZ2B, TAF6L, RIN1, CDH5, DDIT3, STX5, SYDE1,
KCNJ1, OR10T2, TKTL1, GBP3, SMYD1, TMEM154, OR8A1, ADGRA2, PDIA6, OR5P3, SYT3, RYR1, ITPKA, A4GALT, MTMR2, TSPAN6, TGM4, HOXA7, SCRN1, ANP32D, CA11, OLFM3, GANAB, COL18A1, ADGRF5,
MAFF, F2RL2, LSP1, NDEL1, STARD6, EOMES, WDR27, OTUB1, TIAM1, PPP2R3A, GNGT2, IL4R, ARHGDIB, SNX21, DUSP9, MS4A6A, MLNR, HSD11B1, ASPH, HOXB4, TMEM53, CHCHD7, OR52N1, SLC39A12, RGL1,
P2RY1, PI4K2A, PHLDA1, ATP2A1, ABCC3, PTPN21, DOCK4, SH2D2A, SAMD9L, KLHDC7B, KCTD4, TRIM68, DSG4, ZIM3, GNAI2, CXCL3, CD207, PCDHB1, APOL1, FHL2, MAP7D2, CMAS, ENPEP, SLC39A8, ZSCAN4,
GLRB, LMO4, LGR5, TDH, PRDM11, LANCL2, PPARG, CPB1, CLDN17, FNBP4, PLPP2, CLIP4, IFIT3, DDB2, DENND2B, SPRED1, CCDC38, HTATIP2, LGALS12, TNFSF15, ADI1, TRPM2, ANXA1, MMP2, EIF2B1,
STARD8, ERC1, GALNT2, CCDC17, KIF5A, SCN9A, ATP6V1B1, HOXA6, SLC6A15, ARCN1, HSPB2, GAST, CPD, CHRNA6, VSIG2, ADAMTS9, MARCHF10, VEGFB, SULT1C4, MS4A2, VPS37B, CD79B, DEFB105A, TNFRSF14, TOE1,
CCDC82, GLP2R, ELAVL4, CLEC2B, LIF, TMED2, HSD3B2, KCNAB3, IHO1, SERPINA1, PLA2R1, MYO18A, LARP6, OR4D5, TAGLN, FNDC3B, HSD17B12, CAPG, UBE2J1, WASF3, EGFR, MDGA2, AGT, ATN1, PBX3,
MYOZ1, LRFN5, KLHL18, HOXB6, PRCP, PROCR, CCN5, NDUFV3, CBLIF, IGSF1, TPD52L2, WNK4, OR13C4, HIPK2, NAV1, ARFRP1, CCNJL, APOBEC2, FAM27C, ZFPL1, GJA5, PLCB3, FGF21, MMP24, CBR3,
CALD1, BCKDHB, GBP2, ITGB2, USP33, CYP1B1, TIMP1, PTPRK, CD1A, SLC1A1, NR2F1, UVRAG, NPPB, RECQL, EMILIN3, GPHN, CLCN4, SP140, RAB35, CALML5, COL20A1, CTSS, SAT1, FYRD1, LAMA2,
SEC24D, HTRA4, SSPN, IFI27, KCNAB1, MAGOH, SMAD3, OSGIN1, BAG2, SLC39A13, SCN1B, DNAH10, BMP5, QPCT, GLRX, IFI44, ZNF804A, NTN4, SEC16B, MYH10, APOLD1, DEFB1, MAMDC2, LRCH2, SVIL,
PABPC4, GADD45A, ACADVL, SCP2, GABARAPL1, GTF2H3, TULP2, OLFM4, WWTR1, SDCBP2, POU4F1, ITPKB, DCBLD1, UNC45B, OR4X1, FKBP2, MAGEA11, FNDC4, AADAC, ANXA11, PLCB2, IGFBP7, IL21, SHMT2, ADCY5,
FLRT1, TMF1, PLPP3, CSHL1, OR1F1, ITGA8, CDC20B, SERPINB7, SGCE, SLC25A21, CYBRD1, OXGR1, SAMD8, ALS2CL, NR3C2, HAPLN1, MEPE, LHFPL6, DOCK11, PDE7B, COTL1, ANTXR2, TFPI2, ECHDC1, NMNAT2,
VSTM1, PHYHIPL, NEUROD2, MDGA1, PLEKHB2, TNNT2, PDIA2, ADGRG2, CLEC11A, ITGAV, MOGAT1, PLA2G4A, SIRT5, MED8, ITPRID2, ADIG, ADGRL3, PLK3, PIGP, ZSCAN1, SACM1L, CLPB, RASSF6, GJB6, TUBA8,
GNRHR, ADCY4, MED19, GLT6D1, LAMA1, MFGE8, KIF5C, CXCR3, SAMD9, ANKRD20A4P, ST8SIA4, LGI2, NT5DC2, OPRPN, OSBP, TSGA13, SLA, MICAL2, SOX15, PCOLCE2, CEACAM7, OR5AR1, DHRS3, STX1B, UBE2V2,
IL33R, MKRN3, GUCY1A1, TBC1D8, HYOU1, SCN4A, GRIN2C, DPT, RUNX2, KCNJ3, ADA, DNAH11, TEKT2, DNAH3, PSG11, SAMD14, HOXB9, PRSS21, STARD4, TREM2, PRPF19, IFI6, EIF5A2, IGHM, OR8H1,
SLCO1A2, ATG5, APP, KRT3, SYCP1, VN1R5, PGM3, CTSD, TMOD2, CD80, GYS2, INHBE, RASSF5, SLC30A8, EMP1, AMPD3, SPP1, ANKRD28, ITGB3, PRDM14, ARNT2, FUT2, DNAJC5G, ZDHHC15, NANP,
SLC24A4, LYVE1, DYSF, CPNE7, HOXC10, ANKRD29, PYCR2, FGF22, FGF14, CRTC3, QTMAN, BCL10, TSPAN2, GLIS3, FBXO11, P4HA3, OAS1, UTF1, ZNF671, PLXNA2, TYR, HS3ST3B1, RGS20, SPHK1, ABI3BP,
NFIL3, LPIN2, PCK1, OR2L2, DDX47, HSD17B2, M6PR, FABP6, IGSF6, PRDX5, AKAP13, CDC40, DEFB116, SRPX, BMAL2, PAX6, EMB, NFAM1, SERPINA2, ETS2, APOBEC3F, NMUR2, STAT4, CLEC4F, SKAP2,
TRIT1, SH2D4A, SLC38A3, GTF3C3, ENTHD1, PLAAT2, CSDC2, IRS2, APOC3, SGPP2, ADCY8, PTCH1, FBLN5, USP5, TGFBR2, WNT10B, SGCB, MDFI, CABYR, WDR74, OR1J4, IL1RAP, CCL26, PLCB1, LPO,
ARR3, GABBR2, PHB2, ARHGAP18, PLCG2, GJB5, FIGN, HMGCLL1, ADAM19, NR4A3, AADACL2, DSCR9, FRZB, GJB3, OR10G8, ALDH1A2, HSPB6, JAG1, HTR1A, AKAP12, UNC5C, OBP2B, SLC7A7, DST, ETV1,
MAOB, ITPR2, APOBEC3C, DUSP13B, SPINT4, MRGPRE, GPX3, PLAT, CYP27B1, CCN6, PLCL2, SCN7A, KRTAP10-9, TENT5A, DUSP6, CEBPD, PLAC8, AKR1C2, GNG11, GCNT3, HIGD1B, TMCC3, GALNT12, SULT1E1, CCNP,
BIN1, PLSCR4, GPC4, GPX2, YIPF4, TPPP3, CCN3, LIPG, TRIM63, MOGAT3, ARG2, WNT5A, PRR9, ZFP28, PCBP3, RASL10B, PSMD9, GPR162, USH1G, KLRC4, ANXA3, MAP1B, LCP2, COL27A1, TRAV20,
PDGFRA, SCMH1, PALM2AKAP2, APOL6, SOX9, ALDH1A1, NTF3, NDUFS3, TRIM22, MEIS1, RASGRP3, CBLN3, CAV2, TNFRSF19, FYN, JPH2, NAP1L3, P2RX5, TNFRSF10C, EDIL3, PDZD4, DOCK10, CREBZF, ACTL7B, CCDC12,
AEBP2, CCDC122, NR1D1, MRPL48, CPVL, SLCO2A1, NGFR, LAMC2, IMPA2, IL1R2, FGF6, TMEM26, MOV10L1, TAT, CYB5R1, TNC, DLX1, ADPRH, KCNJ15, PLAU, KIAA0319, CLEC2A, ADCY7, CLIP2, H2BC3,
CHRDL1, SUSD1, LHFPL5, TGFB1, GBP1, PTPRB, NTNG2, RPGR, AKR1C1, CDR1, PRSS23, CHST7, FXYD5, STOML3, LCE1F, ATP13A4, KRTAP20-1, SERPINE1, TSPAN12, GBGT1, ATP6V0D2, MOXD1, TMEM98, LIPE, DAB2,
LRRC43, SAMM50, ITGB6, TH, REEP2, AKR1C3, OR52E6, DNAJC12, ITGA11, CEBPB, RETNLB, PLAGL1, ADAM8, OR2M4, VSNL1, PIK3R1, SOD3, LRRK1, B4GALNT3, ICA1L, AKR1B10, GPR50, APOBEC4, LRATD1, CITED1,
FOS, DPH2, OR1A1, TRIM44, NNMT, RPS6KA6, DAPK1, ALX4, ZNF550, MAEL, QTGAL, NKD1, DPYSL4, OR1Q1, DMP1, WNK3, SLC19A3, GNAL, ZNF667, RASSF2, SPOCK1, VPS33B, CDKL1, ITGAL, SLC8A1,
FUT6, PSMB1, ZFHX4, ZNF229, LONRF3, PEX16, RAP2B, HOXA9, PRTFDC1, RGS7, FOXC1, JUN, DHRS9, HLA-DRB1, TMEM40, NALCN, LAMB3, SLC7A11, BIRC3, NSUN7, KCNK2, COL4A2, SLPI, SESN3, ACOX2,
ITGB8, IL18, ATP2B2, DPYD, KHDRBS2, MCOLN2, LPL, PCDH18, PLXDC2, NIBAN1, LIME1, SGTB, NXT2, TMEM179, TGM2, KRT4, MAGEB6, KMO, CDH8, NEXN, GRIN2B, TBKBP1, KLHL13, SPOCK3, SCN8A,
SYT1, FBXO27, SRPX2, ZNF501, TLR1, MME, CALB2, UCP1, CCN2, TRPC1, IGFBP3, DCLK2, MAOA, CEACAM5, ZNF300, SFRP1, DGAT2, NCALD, PRKCG, HPGD, SPATA18, CD36, OR1A2, TOX2, AOX1,
KRTAP9-3, HOXA4, PDGFD, SLC6A11, KLK6, SEZ6, SMC1B, TINAGL1, AVIL, LRP1, DBH, TGFBI, VPS11, ADGRL2, RASGRP2, FRAS1, POFUT1, BCL2L14, HS3ST4, BDNF, MCOLN3, RCN3, SLFN13, MFAP2, NFASC,
CYP4F11, NUDT11, FOLR1, ITGBL1, CD109, CNNM1, ANK2, HRH1, SCEL, DPP4, FGFBP1, SNTB1, ZPBP2, ABCC9, CCDC28A, SERPINE2, LOXL2, STRA6, RNASE1, DLL1, P3H2, CYP26B1, CYRIA, ZNF471, SPIC,
TUBB6, GABRQ, TMEM156, C8A, COCH, H1-1, EYA2, DAAM2, CTRC, SORBS2, OAS2, FGF2, STEAP2, PDLIM2, NRP2, MCTP2, STAC, CX3CL1, KCNAB2, LY6K, SLIT3, DZIP1, MBOAT2, SERPINF1, TCF4,
NT5E, RNF182, AHI1, POPDC3, ITGA1, ZNF215, CSTA, CAV1, TMTC1, CAVIN3, GSTP1
